# transient myeloproliferative syndrome

Organism: Homo sapiens
Source: Rat Genome Database disease ontology annotations
Evidence codes: EXP inferred from experiment; IAGP association of genotype and phenotype

A myeloproliferative neoplasm characterized by leukocytosis in newborns with Down syndrome.

Genes annotated directly (1):
- GATA1 (GATA binding protein 1): EXP from CTD; EXP from CTD PMID:24056718; IAGP from OMIM; 2 more

Identifier: DOID:0060888
Synonyms: MST; TAM; transient abnormal myelopoiesis; transient leukemia; transient leukemia of Down syndrome; transient myeloproliferative disease
Parent terms: is a Down syndrome; is a myeloproliferative neoplasm; is a Leukemoid Reaction
